Disease: spermatogenic failure 80
Species: Homo sapiens
Database: Alliance of Genome Resources disease annotations
Description: A spermatogenic failure characterized by multiple morphologic abnormalities of the sperm flagella, resulting in reduced or absent progressive sperm motility, that has material basis in homozygous mutation in the DRC1 gene on chromosome 2p23.3.
Identifier: DOID:0070579
Synonyms: SPGF80
Parent terms: is a autosomal recessive disease; is a spermatogenic failure
Evidence codes: IAGP association of genotype and phenotype

Associated genes (1):
- DRC1 (dynein regulatory complex subunit 1): implicated, IAGP
